regulation of mitochondrial fusion (GO:0010635)
Drosophila melanogaster, FlyEnrichr library GO Biological Process GeneRIF

Set type: genes linked to the term through PubMed papers that mention both

Genes (13):
- 192347
- Gdap1 (Gdap1)
- Lis-1 (Lissencephaly-1)
- Lrrk (Leucine-rich repeat kinase)
- Marf (Mitochondrial assembly regulatory factor)
- Nmnat (Nicotinamide mononucleotide adenylyltransferase)
- Opa1 (Optic atrophy 1)
- park (parkin)
- Pink1 (PTEN-induced putative kinase 1)
- pn (prune)
- sals (sarcomere length short)
- TFAM (mitochondrial transcription factor A)
- yki (yorkie)
